Hypophosphatemic Rickets
Homo sapiens, Harmonizome dataset DisGeNET Gene-Disease Associations

Link: https://www.disgenet.org/browser/0/1/0/C0733682
Set type: disease
Association: gene-disease associations curated from genetic association studies
Measurement: genetic association by data aggregation from genome-wide association and other genetic association studies

Genes (71):
- CALCR (calcitonin receptor)
- FGF20 (fibroblast growth factor 20)
- SPP1 (secreted phosphoprotein 1)
- XPR1 (xenotropic and polytropic retrovirus receptor 1)
- SLC9A3 (solute carrier family 9 member A3)
- FGF23 (fibroblast growth factor 23)
- SLC22A12 (solute carrier family 22 member 12)
- FAM20C (FAM20C golgi associated secretory pathway kinase)
- CCHCR1 (coiled-coil alpha-helical rod protein 1)
- TBX1 (T-box transcription factor 1)
- COX8A (cytochrome c oxidase subunit 8A)
- FGF9 (fibroblast growth factor 9)
- NHERF1 (NHERF family PDZ scaffold protein 1)
- VDR (vitamin D receptor)
- SELENBP1 (selenium binding protein 1)
- MMP13 (matrix metallopeptidase 13)
- MUC1 (mucin 1, cell surface associated)
- NRAS (NRAS proto-oncogene, GTPase)
- CTNNB1 (catenin beta 1)
- PHEX (phosphate regulating endopeptidase X-linked)
- SLC34A3 (solute carrier family 34 member 3)
- SGK3 (serum/glucocorticoid regulated kinase family member 3)
- SOX9 (SRY-box transcription factor 9)
- FAH (fumarylacetoacetate hydrolase)
- SCG5 (secretogranin V)
- CYP24A1 (cytochrome P450 family 24 subfamily A member 1)
- CLCN5 (Cl-/H+ antiporter 5)
- HRAS (HRas proto-oncogene, GTPase)
- RELB (RELB proto-oncogene, NF-kB subunit)
- SERPINF1 (serpin family F member 1)
- BPI (bactericidal permeability increasing protein)
- FGF14 (fibroblast growth factor 14)
- FRZB (frizzled related protein)
- NT5E (5'-nucleotidase ecto)
- KRAS (KRas proto-oncogene, GTPase)
- DMP1 (dentin matrix acidic phosphoprotein 1)
- DBP (D-box binding PAR bZIP transcription factor)
- GH1 (growth hormone 1)
- CTNS (cystinosin, lysosomal cystine transporter)
- SOST (sclerostin)
- HNF4A (hepatocyte nuclear factor 4 alpha)
- SLC2A2 (solute carrier family 2 member 2)
- KL (klotho)
- SKA1 (spindle and kinetochore associated complex subunit 1)
- AR (androgen receptor)
- L1CAM (L1 cell adhesion molecule)
- PRKCB (protein kinase C beta)
- SFRP1 (secreted frizzled related protein 1)
- CALCA (calcitonin related polypeptide alpha)
- SLC17A1 (solute carrier family 17 member 1)
- PTH (parathyroid hormone)
- POTEF (POTE ankyrin domain family member F)
- PRKCA (protein kinase C alpha)
- GLRA2 (glycine receptor alpha 2)
- ETFA (electron transfer flavoprotein subunit alpha)
- PRRT2 (proline rich transmembrane protein 2)
- FBN1 (fibrillin 1)
- VEGFA (vascular endothelial growth factor A)
- BGLAP (bone gamma-carboxyglutamate protein)
- SHBG (sex hormone binding globulin)
- ACTB (actin beta)
- DKK1 (dickkopf Wnt signaling pathway inhibitor 1)
- RAPGEF5 (Rap guanine nucleotide exchange factor 5)
- CXCL12 (C-X-C motif chemokine ligand 12)
- CTSK (cathepsin K)
- MEPE (matrix extracellular phosphoglycoprotein)
- AVPR2 (arginine vasopressin receptor 2)
- NAB2 (NGFI-A binding protein 2)
- STAT6 (signal transducer and activator of transcription 6)
- SLC34A1 (solute carrier family 34 member 1)
- ENPP1 (ectonucleotide pyrophosphatase/phosphodiesterase 1)
